Set: TG(20:2n6/20:3(5Z,8Z,11Z)/22:2(13Z,16Z))
Species: Homo sapiens
Database: Harmonizome dataset HMDB Metabolites of Enzymes
Link: http://www.hmdb.ca/metabolites/HMDB53423
Set type: metabolite
Association: protein-metabolite associations by manual literature curation
Measurement: association by literature curation

Genes (34):
- PNLIPRP2 (pancreatic lipase related protein 2 (gene/pseudogene))
- MOGAT2 (monoacylglycerol O-acyltransferase 2)
- LIPE (lipase E, hormone sensitive type)
- CPT1A (carnitine palmitoyltransferase 1A)
- PNLIPRP1 (pancreatic lipase related protein 1)
- CPT2 (carnitine palmitoyltransferase 2)
- APOA1 (apolipoprotein A1)
- LIPG (lipase G, endothelial type)
- PNPLA4 (patatin like domain 4, phospholipase and triacylglycerol lipase)
- LIPA (lipase A, lysosomal acid type)
- CETP (cholesteryl ester transfer protein)
- CPT1B (carnitine palmitoyltransferase 1B)
- LPL (lipoprotein lipase)
- APOC3 (apolipoprotein C3)
- MGLL (monoglyceride lipase)
- DGAT2 (diacylglycerol O-acyltransferase 2)
- MOGAT3 (monoacylglycerol O-acyltransferase 3)
- PNPLA3 (patatin like domain 3, 1-acylglycerol-3-phosphate O-acyltransferase)
- MOGAT1 (monoacylglycerol O-acyltransferase 1)
- LIPC (lipase C, hepatic type)
- APOA5 (apolipoprotein A5)
- CES1 (carboxylesterase 1)
- PNLIP (pancreatic lipase)
- LIPF (lipase F, gastric type)
- SLC27A1 (solute carrier family 27 member 1)
- APOE (apolipoprotein E)
- DGAT1 (diacylglycerol O-acyltransferase 1)
- PLB1 (phospholipase B1)
- APOA4 (apolipoprotein A4)
- APOB (apolipoprotein B)
- MTTP (microsomal triglyceride transfer protein)
- CD36 (CD36 molecule (CD36 blood group))
- CEL (carboxyl ester lipase)
- P4HB (prolyl 4-hydroxylase subunit beta)
